Organism: Mus musculus
Source: CellMarker 2.0
Tissue: Aorta
Condition: normal

Marker genes (10):
- Acta2 (actin alpha 2, smooth muscle, aorta): experiment (PMID 34692110)
- Alpl (alkaline phosphatase, liver/bone/kidney): experiment (PMID 33619382)
- Cnn1 (calponin 1): experiment (PMID 34692110)
- Fabp4 (fatty acid binding protein 4, adipocyte): experiment (PMID 33846639)
- Lpl (lipoprotein lipase): experiment (PMID 33846639)
- Myh11 (myosin, heavy polypeptide 11, smooth muscle): experiment (PMID 34692110)
- Pparg (peroxisome proliferator activated receptor gamma): experiment (PMID 33846639)
- Sox9 (SRY (sex determining region Y)-box 9): experiment (PMID 33619382)
- Tagln (transgelin): experiment (PMID 33619382, 33846639, 34548614, 34862465)
- Trpv4 (transient receptor potential cation channel, subfamily V, member 4): experiment (PMID 33619382)

Cell type: Smooth muscle cell, Aorta
Cell Ontology: CL:0000192
Papers: Environment-Sensing Aryl Hydrocarbon Receptor Inhibits the Chondrogenic Fate of Modulated Smooth Muscle Cells in Atherosclerotic Lesions. Circulation 2020 (PMID 32441123) | Single-cell transcriptome analysis reveals cellular heterogeneity in the ascending aortas of normal and high-fat diet-fed mice. Experimental & molecular medicine 2021 (PMID 34548614) | Multiple cell types contribute to the atherosclerotic lesion fibrous cap by PDGFRβ and bioenergetic mechanisms. Nature metabolism 2021 (PMID 33619382) | Defining the lineage of thermogenic perivascular adipose tissue. Nature metabolism 2021 (PMID 33846639) | Aortic heterogeneity across segments and under high fat/salt/glucose conditions at the single-cell level. National science review 2020 (PMID 34692110) | Single-cell RNA sequencing identifies an Il1rn /Trem1 macrophage subpopulation as a cellular target for mitigating the progression of thoracic aortic aneurysm and dissection ++. Cell discovery 2022 (PMID 35132073) | Single-cell analysis of salt-induced hypertensive mouse aortae reveals cellular heterogeneity and state changes. Experimental & molecular medicine 2021 (PMID 34862465)
